Platybasia
Homo sapiens, Harmonizome dataset DisGeNET Gene-Disease Associations

A developmental malformation of the occipital bone and upper end of the cervical spine, in which the latter appears to have pushed the floor of the occipital bone upward such that there is an abnormal flattening of the skull base. (Human Phenotype Ontology, HP_0002691)

Link: https://www.disgenet.org/browser/0/1/0/C0032209
Set type: disease
Association: gene-disease associations curated from genetic association studies
Measurement: genetic association by data aggregation from genome-wide association and other genetic association studies

Genes (18):
NOTCH3 NOTCH2 ARVCF DKK1 GP1BB NID1 COL1A2 HIRA SEC24C COMT RREB1 UFD1 ZBTB20 TBX1 JMJD1C COL1A1 FLNB SIK3
